Organism: Homo sapiens
Source: Harmonizome dataset COSMIC Cell Line Gene CNV Profiles
Set type: cell line
Association: gene-cell line associations by copy number variation of gene across cell lines
Measurement: copy number variation by microarray

High copy number (149):
- CCDC28B (coiled-coil domain containing 28B)
- KHDRBS1 (KH RNA binding domain containing, signal transduction associated 1)
- SERINC2 (serine incorporator 2)
- ZBTB8A (zinc finger and BTB domain containing 8A)
- ZBTB8B (zinc finger and BTB domain containing 8B)
- FAM167B (family with sequence similarity 167 member B)
- TINAGL1 (tubulointerstitial nephritis antigen like 1)
- HDAC1 (histone deacetylase 1)
- IQCC (IQ motif containing C)
- FNDC5 (fibronectin type III domain containing 5)
- MARCKSL1 (MARCKS like 1)
- FAM229A (family with sequence similarity 229 member A)
- RNF19B (ring finger protein 19B)
- TMEM39B (transmembrane protein 39B)
- KPNA6 (karyopherin subunit alpha 6)
- TMEM54 (transmembrane protein 54)
- LCK (LCK proto-oncogene, Src family tyrosine kinase)
- EIF3I (eukaryotic translation initiation factor 3 subunit I)
- S100PBP (S100P binding protein)
- TSSK3 (testis specific serine kinase 3)
- HPCA (hippocalcin)
- BSDC1 (BSD domain containing 1)
- MTMR9LP (myotubularin related protein 9 like, pseudogene)
- TMEM234 (transmembrane protein 234)
- TXLNA (taxilin alpha)
- DCDC2B (doublecortin domain containing 2B)
- LSM10 (LSM10, U7 small nuclear RNA associated)
- SFPQ (splicing factor proline and glutamine rich)
- SPOCD1 (SPOC domain containing 1)
- THRAP3 (thyroid hormone receptor associated protein 3)
- ZSCAN20 (zinc finger and SCAN domain containing 20)
- MIR4254 (microRNA 4254)
- NCDN (neurochondrin)
- ZMYM1 (zinc finger MYM-type containing 1)
- ZMYM4 (zinc finger MYM-type containing 4)
- MNMIP1 (manchette microtubule inner protein 1)
- ADPRS (ADP-ribosylserine hydrolase)
- MIR3605 (microRNA 3605)
- COL8A2 (collagen type VIII alpha 2 chain)
- COL16A1 (collagen type XVI alpha 1 chain)
- GJA4 (gap junction protein alpha 4)
- C1orf216 (chromosome 1 open reading frame 216)
- STK40 (serine/threonine kinase 40)
- YARS1 (tyrosyl-tRNA synthetase 1)
- TSLIG1 (tRNA splicing ligase complex subunit 1)
- RBBP4 (RB binding protein 4, chromatin remodeling factor)
- TRIM62 (tripartite motif containing 62)
- PTP4A2 (protein tyrosine phosphatase 4A2)
- HCRTR1 (hypocretin receptor 1)
- MAP7D1 (MAP7 domain containing 1)
- OSCP1 (organic solute carrier partner 1)
- GJB4 (gap junction protein beta 4)
- GJB5 (gap junction protein beta 5)
- GJB3 (gap junction protein beta 3)
- CSMD2 (CUB and Sushi multiple domains 2)
- AK2 (adenylate kinase 2)
- CSF3R (colony stimulating factor 3 receptor)
- ZNF362 (zinc finger protein 362)
- TFAP2E (transcription factor AP-2 epsilon)
- A3GALT2 (alpha 1,3-galactosyltransferase 2)
- EVA1B (eva-1 homolog B)
- SYNC (syncoilin, intermediate filament protein)
- PEF1 (penta-EF-hand domain containing 1)
- NHSL3 (NHS like 3)
- TRAPPC3 (trafficking protein particle complex subunit 3)
- ADGRB2 (adhesion G protein-coupled receptor B2)
- KIAA0319L (KIAA0319 like)
- MRPS15 (mitochondrial ribosomal protein S15)
- AGO3 (argonaute RISC catalytic component 3)
- PSMB2 (proteasome 20S subunit beta 2)
- TEKT2 (tektin 2)
- CLSPN (claspin)
- AGO1 (argonaute RISC component 1)
- AGO4 (argonaute RISC component 4)
- PHC2 (polyhomeotic homolog 2)
- SBDS (SBDS ribosome maturation factor)
- TMEM248 (transmembrane protein 248)
- SMIM12 (small integral membrane protein 12)
- LOC493754
- DLGAP3 (DLG associated protein 3)
- RABGEF1 (RAB guanine nucleotide exchange factor 1)
- GTF2IRD1P1 (GTF2I repeat domain containing 1 pseudogene 1)
- KCTD7 (potassium channel tetramerization domain containing 7)
- CRCP (CGRP receptor component)
- ZMYM6 (zinc finger MYM-type containing 6)
- ASL (argininosuccinate lyase)
- TYW1 (tRNA-yW synthesizing protein 1 homolog)
- VKORC1L1 (vitamin K epoxide reductase complex subunit 1L1)
- PMS2P4 (PMS1 homolog 2, mismatch repair system component pseudogene 4)
- LINC00174 (long independently transcribed non-coding RNA 174)
- MIR4650-2 (microRNA 4650-2)
- CCT6A2P (chaperonin containing TCP1 family member 6A2, pseudogene)
- GUSB (glucuronidase beta)
- TPST1 (tyrosylprotein sulfotransferase 1)
- INTS4P2 (integrator complex subunit 4 pseudogene 2)
- LOC441242
- ZNF273 (zinc finger protein 273)
- CCT6A3P (chaperonin containing TCP1 family member 6A3, pseudogene)
- ZNF680 (zinc finger protein 680)
- ZNF117 (zinc finger protein 117)
- ERV3-1 (endogenous retrovirus group 3 member 1, envelope)
- LOC641746
- ZNF736 (zinc finger protein 736)
- ZNF138 (zinc finger protein 138)
- ZNF679 (zinc finger protein 679)
- ZNF92 (zinc finger protein 92)
- LOC100128885 (uncharacterized LOC100128885)
- ZNF107 (zinc finger protein 107)
- ATP11B (ATPase phospholipid transporting 11B (putative))
- DCUN1D1 (defective in cullin neddylation 1 domain containing 1)
- USP13 (ubiquitin specific peptidase 13)
- NDUFB5 (NADH:ubiquinone oxidoreductase subunit B5)
- MRPL47 (mitochondrial ribosomal protein L47)
- ACTL6A (actin like 6A)
- ZNF639 (zinc finger protein 639)
- KCNMB3 (potassium calcium-activated channel subfamily M regulatory beta subunit 3)
- GNB4 (G protein subunit beta 4)
- MFN1 (mitofusin 1)
- PEX5L (peroxisomal biogenesis factor 5 like)
- FXR1 (FMR1 autosomal homolog 1)
- FLJ46066
- ZMAT3 (zinc finger matrin-type 3)
- CCDC39 (coiled-coil domain 39 molecular ruler complex subunit)
- TTC14 (tetratricopeptide repeat domain 14)
- DNAJC19 (DnaJ heat shock protein family (Hsp40) member C19)
- LINC00578 (long independently transcribed non-coding RNA 578)
- KCNMB2 (potassium calcium-activated channel subfamily M regulatory beta subunit 2)
- PIK3CA (phosphatidylinositol-4,5-bisphosphate 3-kinase catalytic subunit alpha)
- SNORA22 (small nucleolar RNA, H/ACA box 22)
- LOC653160
- TMEM35B (transmembrane protein 35B)
- CHEK2P2 (CHEK2 pseudogene 2)
- HERC2P3 (HERC2 pseudogene 3)
- HERC2P7 (HERC2 pseudogene 7)
- GOLGA6L6 (golgin A6 family like 6 (gene/pseudogene))
- GOLGA8CP (golgin A8 family member C, pseudogene)
- POTEB (POTE ankyrin domain family member B)
- NBEAP1 (neurobeachin pseudogene 1)
- NF1P2 (neurofibromin 1 pseudogene 2)
- LOC727924
- LOC646214 (p21 (RAC1) activated kinase 2 pseudogene)
- OR4N4 (olfactory receptor family 4 subfamily N member 4)
- OR4N3P (olfactory receptor family 4 subfamily N member 3 pseudogene)
- OR4M2 (olfactory receptor family 4 subfamily M member 2)
- CXADRP2 (CXADR pseudogene 2)
- INTS4 (integrator complex subunit 4)
- TBL1XR1 (TBL1X/Y related 1)
- SOX2-OT (SOX2 overlapping transcript)
- SOX2 (SRY-box transcription factor 2)

Low copy number (1):
HCG4B

Set: NCCIT
Human pluripotent embryonal carcinoma, teratocarcinoma cell line; established in 1985 from a mediastinal mixed germ cell tumor of an adult Japanese male. This pluripotent stem cell line is capable of somatic and extraembryonic differentiation. (BRENDA Tissue and Enzyme Source Ontology, BTO_0004180)
